TIPP
Homo sapiens, DSigDB

Evidence: ChEMBL activity

Targets (1):
- OPRD1 (opioid receptor delta 1)
